Organism: Homo sapiens
Source: Comparative Toxicogenomics Database

Marker or mechanism genes (4):
- ABAT (4-aminobutyrate aminotransferase): PMID 10407778
- ATXN7 (ataxin 7): PMID 25664129
- PMP22 (peripheral myelin protein 22): PMID 12427913
- TTPA (alpha tocopherol transfer protein): PMID 10896705

Therapeutic target genes (2):
- CHRNB2 (cholinergic receptor nicotinic beta 2 subunit): PMID 23419392
- INS1: PMID 3525850

Disease: Reflex, Abnormal
Identifier: MESH:D012021
